Relations of Homo sapiens C2CD5 in MSigDB transcription factor motif sets, through Pathway Commons

C2CD5 has its expression controlled by CEBPA; CUX1; PDX1; POU2F1; SP1; TAL1; TCF3; ZHX2.